Transcription factor: ZBED2 (zinc finger BED-type containing 2)
Species: Homo sapiens
Database: ChEA3 tissue library, liver
Content: genes co-expressed with the factor in samples of this tissue

Co-expressed genes (300):
COL17A1, LAMA3, RP11-807H22.6, ITGB6, LAMC2, SCEL, ODAPH, OR2T5, A2ML1, KRTAP2-3, VGLL3, SEMA5A, NME2P1, KRT6A, UBL3, KRT14, PROM2, GJB3, SLC18A3, SLITRK6, OR14I1, ANXA8, SLC27A6, AC005034.2, TNS4,
OR2T35, FTHL18P, PTGES, KRT24, STYK1, KRT17P1, LRRTM3, OR2W5, GRHL2, JPH2, ANXA8L1, OR7E91P, DSG3, SMCO3, WNT5A, XG, PKP1, GRAMD2B, KCTD4, MGAM, STXBP6, KRT223P, NECTIN4, GPR78, ANKFN1,
OR2T10, TMTC2, SNAI2, L1TD1, TBX18, PRR15, CYP26B1, SLC2A1, KANK4, KRT5, GJA5, IVL, KRT17P2, OR2T29, NEU2, AHNAK2, PAGE3, MFAP5, OR9G1, KRT16P5, CERCAM, ZP4, RPL29P19, DSC3, NYNRIN,
TENT5B, LY6G6C, APOOP4, PORCN, RP11-642E20.2, EMILIN2, CCDC80, LYPD3, NTF4, ADAMTS6, ADGRF4, XAGE2, RP11-642E20.3, KCTD1, BOLA3P2, SSTR4, DSC1, CORO6, OVCH2, TES, BNIPL, BEAN1, CAPG, C5orf46, OR2T11,
RP11-642E20.5, CST6, IL38, RP11-438L7.3, CTB-60B18.22, CFAP300, TP53I3, ANXA1, CCN1, CAPS, ERVV-1, CDSN, GRAMD2A, COL5A1, ASAP2, SLC1A6, RP5-1155K23.4, RP11-60C6.8, METTL21C, OR7E108P, IRX2, IRX2-DT, TGM1, AC087650.1, CPXM2,
IGFBP3, FBN1, CMKLR2, FGF11, ERCC6, OR7C1, PKP3, MOXD1, IRX1, KCNS1, SEMA3C, PRELID2P1, ATP2B4, ASAP3, C8orf58, CASQ1, GCNT1, GABRP, EFS, RP11-339B21.8, RP11-382B18.6, CACNA2D3, RECK, OR10A3, SACK1B,
ST6GALNAC3, CDH18, RNF225, UBASH3B, SLC39A2, PSG5, TIMP3, ALCAM, CHAT, BMP1, ITGAV, C19orf67, CLEC7A, SAMTOR, ZDHHC3, DSC2, MNMIP1, PRSS23, POU3F1, TRIM29, NKPD1, KCNMB4, BHLHE22, CHIAP2, CDH10,
NOG, KCNJ15, TEX13A, CAV2, PXN, KRT6C, WFDC6, WWC3, DSG2, SYT16, DGKA, CGB7, RRAS, HCFC1R1, ABCA12, EPGN, COL4A4, ALOXE3, OR5H5P, OR7C2, TH, OSR1, S100A10, CHST2, CDON,
CCDC89, KLC3, IL36RN, OR7E62P, UCN2, CTC-327F10.1, THBS1, CCNG2, CLEC1A, HCG4, S100A11, UNC13D, ADIPOR1P1, NEK7, HLA-DRB9, CLIC3, NLRP10, GOLGA6L2, WNT2, NIPAL3, TMEM43, ENPP1, CTB-60B18.15, COL7A1, RGCC,
MARVELD1, TGM4, TEAD3, TBX6, CTB-60B18.23, THBS3, EPN3, TCP11L1, PLA2G4A, SRGAP2C, HLA-G, ATP10D, ABI3BP, OPTC, PLCD1, VGLL1, SRGAP2, TNNT3, NOD2, RP11-885L14.1, GGTLC2, CTC-559E9.12, HSF2BP, FANK1, ZNF827,
DEFB103B, KCNN4, DEFB103A, CDKN2B, TCP10L2, SYTL1, CITED2, GPR87, CADPS2, KRABD1, SLC29A3, KRT34, GALNT6, FUT8, PLEKHA2, CGB2, ZNF395, VTCN1, RNF217, CTD-2561J22.3, TOM1L2, MUC15, RP11-529A4.4, TNXB, PTK7,
GLB1L, CLVS2, RP5-944M2.4, TCEAL3, KRT17, AHDC1, CTD-2545G14.7, TCEAL4, ARMCX1, CD248, SERTAD4, ANXA2, WDR62, CD164L2, KRT27, EDN1, PLEKHG4B, UPK1B, CEACAMP8, AC004870.5, HCRTR2, COL1A2, PIAS3, ADAMTS7P3, ZNF436
